# caveolinopathy

Organism: Homo sapiens
Source: GenCC gene-disease validity submissions

Genes (1):
- CAV3 (caveolin 3): definitive (autosomal dominant, ClinGen) PMID:9536092 PMID:9537420

Identifier: MONDO:0016146
